Organism: Caenorhabditis elegans
Source: Alliance of Genome Resources curated wild-type expression

Genes expressed here (26):
- arl-13 (ADP-ribosylation factor-like protein 13B): (Nematoda Life Stage, in situ reporter) PMID:15314642
- arl-6 (ADP-ribosylation factor-like protein 6): (Nematoda Life Stage, in situ reporter) PMID:15314642
- bbs-1 (BBSome complex member BBS1): (Nematoda Life Stage, in situ reporter) PMID:14520415
- bbs-2 (BBSome complex member bbs-2): (Nematoda Life Stage, in situ reporter) PMID:14520415
- bbs-5 (BBSome complex member bbs-5): (Nematoda Life Stage, in situ reporter) PMID:15137946
- bbs-8 (Tetratricopeptide repeat protein 8): (Nematoda Life Stage, in situ reporter) PMID:14520415
- cat-2 (Biopterin-dependent aromatic amino acid hydroxylase family profile domain-containing protein;Tyrosine 3-monooxygenase): (Nematoda Life Stage, in situ reporter) PMID:10572056
- ceh-13 (Homeobox protein ceh-13): (Nematoda Life Stage, in situ reporter) PMID:12812794
- che-13 (Intraflagellar transport protein che-13): (Nematoda Life Stage, in situ reporter) PMID:12651157
- che-2 (WD_REPEATS_REGION domain-containing protein): (Nematoda Life Stage, in situ reporter) PMID:10518500
- daf-25 (Dauer abnormal formation protein 25): (Nematoda Life Stage, in situ reporter) PMID:21124868
- dmd-3 (Doublesex- and mab-3-related transcription factor dmd-3): (Nematoda Life Stage, in situ reporter) PMID:18550714
- eat-20 (Abnormal pharyngeal pumping eat-20): (Nematoda Life Stage, immunohistochemistry) PMID:10655217
- ins-2 (putative insulin-like peptide beta-type 2): (Nematoda Life Stage, in situ reporter) PMID:11274053
- ldb-1 (LIM domain-binding protein 1;LIM interaction domain-containing protein): (Nematoda Life Stage, in situ reporter) PMID:10993673
- lov-1 (Location of vulva defective 1): (Nematoda Life Stage, in situ reporter) PMID:10517638
- mab-20 (Semaphorin-2A): (Nematoda Life Stage, in situ reporter) PMID:10648234
- mab-21 (Protein male abnormal 21): (Nematoda Life Stage, in situ reporter) PMID:11500979
- mab-23 (DM domain-containing protein mab-23): (Nematoda Life Stage, in situ reporter) PMID:12231628
- mab-3 (Protein male abnormal 3): (Nematoda Life Stage, in situ reporter) PMID:11003845
- mec-6 (Mechanosensory abnormality protein 6): (Nematoda Life Stage, in situ reporter) PMID:12478294
- osm-12 (BBSome complex member bbs-7): (Nematoda Life Stage, in situ reporter) PMID:14520415
- osm-5 (Intraflagellar transport protein 88 homolog): (Nematoda Life Stage, immunohistochemistry) PMID:11290289; (Nematoda Life Stage, in situ reporter) PMID:11290289
- pkd-2 (Polycystin-2): (Nematoda Life Stage, in situ reporter) PMID:10517638; (Nematoda Life Stage, in situ reporter) PMID:18261976; 2 more
- sop-3 (Mediator complex subunit 1;Mediator of RNA polymerase II transcription subunit 1.1): (Nematoda Life Stage, in situ reporter) PMID:11171401
- unc-130 (Forkhead box protein unc-130): (Nematoda Life Stage, in situ reporter) PMID:11018016

Structure: R7AL
Post-embryonic cell of pedigree TL.apappaaa, male sensory rays, neuron, striated rootlet.
Identifier: WBbt:0004006
Synonyms: TL.apappaaa
Parent terms: is a R7A; is a post-embryonic cell; part of ray 7 left
